ventral posterolateral nucleus
Mus musculus, Enrichr library Allen Brain Atlas

Set type: genes expressed above or below the brain average in a brain structure
Resource: http://www.brain-map.org/

Up-regulated or higher (301):
Fign, Fhdc1, Tiam1, Fzd6, F2r, Ggt7, Rttn, Kdm3b, Ramp3, Septin10, Irag1, Ptpn3, Gabrd, Zscan29, Ppard, Spdef, Ccr1, Vwc2, Tcn2, Tlcd4, Gbe1, Qrfpr, Slc25a41, Rasgrp4, Tmem184c,
Far2, Sptlc2, Cdkn1b, Fryl, Sel1l3, Cacnb2, Ntng1, Ift57, Adgrf5, Adarb1, Kcnc2, Cnksr3, Khdc4, Adgra1, Rrp9, Syt9, Elmo1, Phactr4, Atpaf1, Srxn1, Phlpp1, Adarb2, Rgs8, Cacna1c, Tspan33,
Pakap, Camk1d, Txn1, Gpx1, Raph1, Ctrc, Themis, Tspo2, Fem1c, Sfmbt2, Rilp, Usp44, Dytn, TMEM110-MUSTN1, Zdhhc14, She, Socs6, Isl1, Grm1, Slitrk6, Ogfrl1, Zp3, Ddah1, Prickle1, AIM1,
ZNF189, Ugt2a1, Ptpn4, Creg1, Tcf7l2, Pir, Nefh, Shisal1, Ehf, Rorb, Scube2, C2ORF88, Il27ra, Eif2b3, Opn3, Rnase9, Glrx2, Fam20c, Shox2, Lrrtm1, Dnaaf19, Fen1, Prkcd, Srgap1, Arsa,
LHFP, Pcdha1, SLC35E2B, Plch1, Pdhx, Grin2c, Pkp2, Pcdh9, Abhd12b, Zfhx3, Nrip3, SLCO1B3, Ppp2r5d, Sec61g, Rora, Afap1, Unc45a, Gdpd5, Rab38, Tmem131, Atp11c, Il1rap, Cdc6, Gzma, OR8H1,
Heg1, Fam163a, Prss37, Ckap4, Ero1b, Clmn, Frmpd1, Glmn, Cit, Abca9, Nhlrc2, Sh3d19, Crim1, Nceh1, Serpina7, Avpi1, Tmem82, Mrps11, Inpp4b, Ccdc136, St3gal4, Arl5c, Ptar1, Tmprss3, Extl3,
Vegfa, Ptpn7, Lancl3, Adamts19, Ehbp1, Sema6a, Bok, Ptf1a, Surf6, Fundc2, Fam110b, Zfp804a, Lrtm2, Sdk1, Slco2a1, Itgb3, Ezr, Iah1, Hr, Ank1, Vav3, Prkch, Mri1, Tspan14, Atg4a,
Prdx5, Palld, Gabra4, Tspan9, Rab4a, Wfdc9, Iyd, Tnnt1, Pheta2, Pou4f3, Il18r1, Pdp1, Fabp4, Senp8, Ppfibp1, Dnajc15, Wdr5, Osbpl5, Or52b4, Epn3, C17ORF85, C6ORF201, Amn, Kitl, Tbc1d22a,
Csrp1, Slc25a37, Setd7, Bmper, Grsf1, Plcb4, Coch, Plekha7, Nme4, Rgs16, Cetn1, Adcy10, Mical2, Chrna4, Nup35, Kprp, Vamp5, Depdc5, Rhou, Nr2f1, Tm7sf3, Chst8, Sik3, Dio2, Gss,
Ybey, Synj2, Inpp5a, Nek1, Smad6, Secisbp2l, Grk5, Wfdc5, Cntn4, C9ORF142, Clasp2, Barx1, Nup37, Grk1, Rell1, Irs2, Fez2, TP63, Tpd52l1, Tmem139, Apbb2, Slc45a1, Manba, Rassf3, Pde7b,
Rmi1, Gpr12, Rab31, Tmem220, Gjc1, BOD1L1, Tbc1d14, Chrnb2, Vangl1, Plekhg1, Fras1, Vipr2, Lrrc38, Stard9, Ankrd34c, Samd5, Enah, Kcnip4, Airim, Cbx4, Fgd3, Wrn, Megf11, OR7C2, Nrl,
Eml3, Zmat4, Pgm5, Lef1, Or6a2, Mrps9, Tafa4, CXORF21, Ppp4r4, Myo1b, Herc6, Flt3, Plb1, Gdf11, Shisa6, Capn10, Slamf1, Fads6, Sat1, Entrep1, Eml1, Amotl1, Rab37, Galnt17, Ctnnbip1,
Clpx

Down-regulated or lower (300):
Ptpru, Ros1, Abt1, Uck1, Itgb7, Trpc5, C4ORF33, Greb1l, Usp50, Gata3, Lrrc4b, Ftcd, Slc1a4, Zbtb24, Lyst, Garin5a, Olfm2, Neurl1a, Dao, Igsf21, S100a10, Rfx3, Ephb3, Tlx2, Ankfn1,
Adcyap1, Klhl34, Akap7, Lysmd3, Dmtf1, Glce, Gc, Panx1, Col9a2, Bcl10, Ndufaf2, Npnt, Mmp9, Socs3, Pmepa1, Cntnap4, Gnai2, Os9, E4f1, Tube1, Rnps1, Art5, Ptprh, Marchf4, Gcnt2,
Ahsg, Sh2d1a, Nup210, Gpr26, Timp1, CXORF23, Sh3pxd2a, Ctdspl, Plcb3, Itga2b, Slc7a5, Doc2a, Pafah1b3, Pole4, Klk4, Fosb, Gimap4, Fcho2, Ccdc83, Rcor2, Phlpp2, Nagk, Rnf144a, Jaml, Wbp2nl,
Gfus, Angpt1, Ptch1, Junb, Trhde, Slc5a1, Dram1, Ghr, Zfp82, Rhbdf1, Arpc1a, Ramp2, Adam33, Tlr9, Eid2b, Akr1d1, Igf1, Vkorc1, Lman2l, Ets2, Radil, Tmem74, Arpc2, Pigf, Xcl1,
Trmt112, Gucy1b1, Grb7, Fdft1, Alg6, Rev3l, Zfp879, Suox, Neu2, Fxyd6, Boc, Ubl4a, Rgs10, Tmed3, Slc22a5, Gtf2a2, Arl6, Khdrbs2, Vangl2, Insyn2a, Smurf2, Dlgap5, Jpt1, Ebpl, Afdn,
Xcr1, Ppih, Rps10, Cdk5, Ccdc15, Tpbg, Sorcs1, Map3k8, Armcx3, Mapk12, Bdnf, Shh, Tnfsf13, Grm2, Lrrc58, Kiss1r, Gpr85, Lctl, Ptgr1, Sh2d7, Pla1a, Eml5, Timcc, Nsun6, Ssbp3,
Ltc4s, Adcy7, C8ORF37, Fut4, TAS2R41, Birc5, Wwp2, Snca, Srd5a3, Rsu1, Snrnp35, Hcn3, Avpr1a, Gtf2h2, Tmem50a, Prr9, Srd5a1, Mid1, Leo1, Fsd1l, Cyp7a1, Pudp, Stard3nl, Prlhr, Rps6ka6,
Tlr1, Atg7, Pdp2, Cacna1e, Cebpg, Fhad1, Folr2, Zfp64, Psmf1, Svop, Cripto, Grk4, Plod2, Slit2, Rnf139, Rpap1, Susd3, Pak6, Syt17, Lrrc8d, Syt10, Cnga2, Grp, Foxb1, Hemgn,
Zbtb49, Rab3b, Acp6, Bpi, Sh2d1b1, Slc9a5, Bean1, Rpl30, Itga10, Alkbh3, Nrp2, Cnga4, Zfp518a, Plekhf2, Mrgprx3-ps, Zfp263, Hacd1, Mlc1, Rpp21, Pde4b, Tlr8, Erap1, Ccdc180, Cpne6, Fastkd5,
Emg1, Cst7, Ebf2, Ctss, Mrgprx2, Pjvk, Spef1, Cd300lf, Dcp1b, Psd, Lair1, Specc1l, H13, Akr1b1, Kdelr2, Yars2, Depdc7, Rasgef1a, Cimip2b, Crh, Cntn5, Hck, Aldh1b1, C10ORF71, Ube2q2,
Rhpn1, Penk, Ndst4, Ssh2, Exosc4, Slc61a1, Rps12, Cfap68, Aldh4a1, Sox5, Dand5, Insl5, Dsg3, Gipc2, LGALS9B, Slc67a2, Zfp711, Hoxb6, Apex2, Crocc, Eddm3b, Cdkn1a, Cpa4, Ssbp2, Rtn4ip1,
Hspa13, Prph2, Rasa2, Ebf1, Pdik1l, Anks3, Fundc1, Syn3, Fbxo10, Hsf2, Klhl32, Hunk, Tmem117, Plk5, Ubqln2, Spata7, Col5a2, Galnt2, Ddit4l, Fbxl19, Syt4, Flrt3, Ifit1, Slc25a24, Aspm
